response to heat
Dictyostelium discoideum, Gene Ontology annotations

Any process that results in a change in state or activity of a cell or an organism (in terms of movement, secretion, enzyme production, gene expression, etc.) as a result of a heat stimulus, a temperature stimulus above the optimal temperature for that organism.

Identifier: GO:0009408
Parent terms: is a response to stress; is a response to temperature stimulus
Child terms with annotated genes: heat acclimation (2); cellular response to heat (10)
Aspect: biological process
Evidence codes: IBA biological aspect of ancestor; IDA direct assay; IEA electronic annotation; IEP expression pattern; IMP mutant phenotype

Genes annotated directly (7):
- dstC (signal transducer and activator of transcription family protein): involved in, IDA PMID:12771188
- fadA (delta 5 fatty acid desaturase): acts upstream of or within, IMP PMID:15632431
- hspA (chaperonin 60): acts upstream of or within, IEP PMID:12952082
- hspI (heat shock protein Hsp20 domain-containing protein): involved in, IEA; IBA
- hspK (heat shock protein Hsp20 domain-containing protein): involved in, IBA
- hspL (heat shock protein Hsp20 domain-containing protein): involved in, IBA
- rtoA (hypothetical protein): acts upstream of or within, IEP PMID:21288957

Genes annotated directly: involved in, IEA (5):
DDB_G0278789, DDB_G0282313, DDB_G0291314, DDB_G0291568, ddj1

Further genes annotated to more specific terms (7):
adcA DDB_G0269502 DDB_G0272620 DDB_G0274013 DDB_G0289047 hspC hspD
